GeneRIF Biological Term Annotations
Organism: Homo sapiens
Source: Harmonizome
Statements describing functions of genes distilled from biomedical publications

GNB4, GNB5, KCNJ6, RGS9 (gbeta5)
ADH1C, ALDH2 (rs698)
BRCA1, BRCA2, CYP2D6, DRD2, PER2, PER3 (alertness)
GZMB, SCFV (gp240)
GYPA, MYH9, PABPC1P2 (crossingover)
TNFRSF10A, TNFRSF10B (trail1)
GATA1, PDE3A, ZFPM1 (mplmediated)
BCL2, MIR181A2 (dnr)
CCL2, CCL3, CXCL8 (iireactive)
F7, KCNH2, KIT, NOD2 (mutatation)
BAZ2A, KAT8, SIRT1 (norc)
EIF4EBP1, EIF4EBP2, PPRC1 (nucleusencoded)
BRAF, EGFR, PCA3 (preanalytical)
ADAM12, ADRA1A, EGFR, MMP7 (alpha1a247rexpressing)
COL4A3, COL4A4 (tbmn)
MS4A1, TBX21 (bdc25)
CASS4, PTK2 (hepl)
CDKN2A, SIN3A (rbpjsin3a)
AKT1, CNKSR1, FOXO1 (cnk1driven)
DUSP13B, PCDH11Y, TP53 (orfs)
CDX2, TBXT (bra)
ESR1, ESR2, PDIA2 (pdip)
CALCRL, CRCP, ACKR5, RAMP1, RAMP3 (crlr)
CDKN2A, RABEP1, RABGEF1, RUVBL2 (arfdependent)
ADGRE5, CD55 (venouslymphatic)
KRT14, RELA, TLR3, TNFRSF10A, TP53, TP63 (tap63alpha)
CHEK2, PLAUR, PLN (nonreversible)
ADORA2A, LIF (apls)
EWSR1, FLI1 (a673)
PHRF1, SNRPD3, TNFSF11 (antism)
